Organism: Homo sapiens
Source: DSigDB
Evidence: text mining of abstracts

Genes named with it (1):
- UGT2B17 (UDP glucuronosyltransferase family 2 member B17): PMID 24782830, 21928278, 23294483, 21383644, 23720652, 22429924

Compound: Epitestosterone
